NAD+ metabolic process
Arabidopsis thaliana, Gene Ontology annotations

The chemical reactions and pathways involving nicotinamide adenine dinucleotide (NAD+), a coenzyme that interconverts with its reduced form, NADH, in many redox and catabolic reactions.

Identifier: GO:0019674
Synonyms: NAD (oxidized) metabolic process; NAD (oxidized) metabolism; NAD metabolic process; NAD metabolism; nicotinamide adenine dinucleotide metabolic process; nicotinamide adenine dinucleotide metabolism
Parent terms: is a purine nucleotide metabolic process; is a nicotinamide nucleotide metabolic process
Child terms with annotated genes: glycerol-3-phosphate shuttle (1); NADP+ biosynthetic process (4); NAD+ biosynthetic process (7); NAD+ catabolic process (2)
Aspect: biological process
Evidence codes: IBA biological aspect of ancestor; IEA electronic annotation; IMP mutant phenotype

Genes annotated directly (6):
- AT5G19150 (pfkB-like carbohydrate kinase family protein): acts upstream of or within, IMP PMID:24599492
- NADK1 (NAD kinase 1): involved in, IEA
- NADK2 (NAD kinase 2): involved in, IEA
- NADK3 (NAD(H) kinase 3): involved in, IEA
- NIC2 (nicotinamidase 2): acts upstream of or within, IMP PMID:17587307 | involved in, IBA
- PPOX: acts upstream of or within, IMP PMID:24599492

Genes annotated directly: involved in, IBA (5):
- NIC3 (nicotinamidase 3)
- c-NAD-MDH3 (Lactate/malate dehydrogenase family protein)
- c-NAD-MDH1 (Lactate/malate dehydrogenase family protein)
- AT5G58330 (lactate/malate dehydrogenase family protein)
- c-NAD-MDH2 (Lactate/malate dehydrogenase family protein)

Further genes annotated to more specific terms (11):
AO AT1G04280 AT1G47370 AT1G55090 NAPRT1 NAPRT2 NMNAT NUDX19 QPT QS SDP6
